Organism: Mus musculus (genes given as human orthologs)
Source: Harmonizome dataset Allen Brain Atlas Adult Mouse Brain Tissue Gene Expression Profiles
Set type: tissue
Association: gene-tissue associations by differential expression of gene across tissues
Measurement: gene expression by in situ hybridization

High expression (465):
TMEM81, SPDYA, PHF6, CHAT, CYB5R2, ZMYM1, TMEM86B, ADAM23, PIGO, TREX2, ERAL1, ZGRF1, DIS3, GMPR, GTPBP3, SFTPC, MUC5B, RECQL, TTI2, ACAD11, POMT1, CELSR2, DSC1, LRRC61, WDR7,
PEDS1, PPL, JAKMIP2, ORC1, UBR1, MS4A5, KNOP1, CMPK2, FERMT3, CDX4, TRADD, PPIG, TMEM87A, N4BP2, APMAP, TMEM102, P2RY2, RNASEH2C, SEC14L4, RRN3, GPR107, CEP290, BATF, ARL4C, GLRX,
PIAS4, MUTYH, FMO3, PMS2, KLHL6, FBLN7, ABCB9, QTRT2, TMEM207, LSM3, NSD1, TYW2, GLIS2, PHOX2B, CCDC9B, TRAPPC12, SAXO6, ERMP1, EPC2, FAM120B, TMEM25, RAD1, MRPL46, DDX59, RADX,
SIMC1, FCHSD2, KLHL40, INO80D, NDUFA9, SLC27A2, ZC3HC1, RASIP1, NFS1, CEP250, MOGS, MSANTD1, VSX1, TEX30, EPHB2, KLK7, GEMIN8, HSPB2, MED28, KLF8, ARHGAP9, CRYGN, SCAMP1, RWDD1, PFN3,
C3orf62, ARB2A, VIPR2, RPGRIP1L, CCDC85B, SENP5, MEP1B, RAMAC, MARCHF5, ITGA9, GLS2, C1orf159, TSKS, TMEM126B, CPVL, SDF2, ENAH, MIEN1, PRIMPOL, PROSER1, SCRN2, BRICD5, NUDT5, ZNF449, ZNF566,
POLRMT, GPC2, KRT13, MRPS2, THEM6, FDXR, SCN4A, CENPL, SEM1, UBE2R2, PARP2, SERPINE1, SLA2, HTRA4, DIAPH1, SAP30L, MRPL47, SEC31A, DMRT3, MRGPRF, BTBD2, TATDN1, EXOC3L1, RNF113A, UPK3BL1,
SALL2, BET1L, GANC, ITGA2, SMAD6, MAPK8IP1, IL13RA2, SMIM19, PUS7L, ASAH2, ANKRD29, PHOSPHO1, RUVBL2, RBAK, BEND6, TM2D1, KCNQ4, AMER1, COQ10A, ARL14EP, ARHGEF18, LMTK1, C6orf47, TRIM72, ELMOD2,
NOL9, ERCC5, OR13G1, ATP23, NEK9, PDRG1, KCNRG, RPP30, EP400, EPM2A, PGAP4, GGA3, SURF2, MEGF11, PARVA, CD109, BUD23, CCDC198, EIF2AK1, OOEP, STAR, ARHGAP15, MOB2, TRAF1, EPRS1,
TMEM260, OR4C3, DPCD, YEATS2, NDUFS6, LSG1, HOXC10, SPATA21, PAQR9, KRT25, LOC390937, TNNI1, LRP12, PRMT1, SSBP1, SCAPER, TSEN15, MRM1, SIX6, UBE2M, SHISAL2B, SLC25A25, CACNG2, BABAM1, PTCD2,
DQX1, TTK, TYW1, HGSNAT, EIF1AD, PSMD6, SYNCRIP, ANKRD16, AARS1, ZBTB25, TGM1, PCSK7, CCDC110, RGP1, ZNF502, FES, S1PR2, EID3, DDX52, MAGEA11, PTP4A1, MTREX, HIKESHI, SGCA, SF3B4,
THRSP, GSTM3, BCL2, PWWP2B, GPN1, DIPK1B, GZMH, LRRC75B, FBXO5, LYSMD1, SEC23IP, EBAG9, STAM, MTIF3, NIF3L1, GORAB, PPP2R2A, PRCP, BLVRA, ZDHHC1, CPA2, PAIP2B, GEM, CYP2U1, SLC45A4,
ASB13, ARL14EPL, VAMP8, VCPIP1, RABGEF1, ASXL2, SLC38A9, BCAS1, AKTIP, SKP1, C1orf216, CNNM2, BRI3, ORC5, FTSJ1, VAX2, AGPS, ABCA1, B3GALT5, WDR5B, CLMB, HDX, NIPA1, ZNF654, HAS3,
PAQR7, CAND1, SLIRP, VPS41, IL40, TMEM14A, EDEM3, CHPF, MPHOSPH9, LRRC26, DCUN1D4, RIPK1, NOP14, MRPL3, C9orf50, TAB3, MFSD8, KIF3B, PLCD4, BCHE, PEMT, FSAF1, TIMM10, CCDC68, E2F6,
PLAU, YTHDF3, NAALADL1, NABP1, ZNF354B, TNK2, C5orf47, MRPL22, NCDN, COX6B1, SCAMP2, MTM1, CD300C, SMIM1, CA1, PLBD2, NXPE3, LMOD2, FBXO7, TIGD3, ZDHHC3, ADAMTS14, NOL12, MPLKIP, TTC33,
MAP3K13, PGS1, TIMM9, CALR, PC, PKN3, CDK2AP1, UBL3, WASHC3, IMPA1, HMGXB4, MRGPRX1, HEXIM2, DCAF10, AOC2, THNSL1, GPSM1, FKBP2, LAMA5, DAB2, GLRB, RND1, DTWD2, CHD6, CYREN,
CLEC4A, NPAS3, ING3, ADAMTSL3, TTLL1, DOK3, TCAIM, USP33, POLG2, KHK, POC5, DDX51, ABCC10, TPRA1, ARMC3, GULP1, CYP27B1, ATP5MF, POLR1F, UIMC1, TBC1D2B, EIF1AX, SOWAHD, FLNC, TARS2,
SRP54, CCDC87, HPD, ANGEL1, NIPBL, MRPL54, PSTK, NHLRC2, ATP6V1B1, SS18L2, PEX6, KLK14, MED20, HJURP, PARD6A, IFFO1, CCDC186, EPB41L3, LGI3, CTSE, XKR6, PARD3B, HCCS, HAT1, FBXO40,
NUP54, ERBB3, EVPL, SAMM50, TBC1D2, EEF2, CRYGB, PIGB, LIPF, CAT, MRPL12, AP1M1, SAR1B, ERI2, FBXO33, NAP1L4, FLT4, CDK8, VTA1, UFD1, TRPV6, APLP1, ZDHHC20, WDFY2, SLC7A2,
RFK, SNIP1, ATP5F1C, EML4, G6PC3, LPCAT2, NOD1, DDX21, KCNJ1, TMEM231, CEP152, UBE2V2, TPD52L3, TMEM213, GLRA4

Low expression (358):
TBC1D21, LCN10, C1QTNF2, CD19, SPNS3, COL8A2, FXYD1, SUCLG2, LRRK2, UNC5D, ZDHHC23, TOM1, VAX1, OSBPL3, NPFF, KDM6A, FANCB, ZNF551, LCN6, TMEM119, COL8A1, GASK1B, SLC25A38, GTF2A1, TXN2,
NECAP2, TMEM95, DNAH2, CSHL1, PCDHGA6, CLDN4, UHRF1, AEBP1, C16orf96, ARL4A, NFKBIL1, FOS, TCP11L2, TAF6, ACKR2, FER1L5, FCER1G, ANO2, UBE2Z, FSD2, DAPL1, TMEM179B, TRAF4, TRPC7, STARD7,
ZNF354A, PRR14, HOXB1, RGL3, LRRIQ4, OR4K2, RBBP8, SLC25A35, COMMD3-BMI1, GLCE, SMTNL2, IFI44L, OR52I2, VWA3A, BTNL2, POU5F1, TMEM164, C3AR1, CCR8, FRMPD2, HK3, CRIP1, ACTL9, DNMT3L, FOXF2,
DEFB116, SLC39A1, SLC25A18, MYOD1, KRT39, PNLIPRP2, UNK, GLDC, CIMIP6, OSGEP, NOS3, EPOR, UTP4, STOML3, OSR1, FANCC, OTUD6A, CPNE2, HOOK1, PPIE, GPR161, HSPA12B, DUSP2, FAM181B, DOCK5,
DXO, TOR3A, OR11L1, BNIP2, MPZL3, NOX4, SH3BP2, TSPAN10, NEK8, MYOM3, PRG2, IL16, ZC3H6, OR10C1, TTLL6, SEMA3G, IYD, FJX1, PPIC, RBFOX2, KLRB1, LOC100129924, ICAM2, CCN1, C9orf43,
ACTL7B, MARVELD1, SNRNP40, PBXIP1, RPP25, GTF3C4, SYT1, MRGPRX4, GMNC, SEL1L3, RAMP2, CBX7, FSHR, RGMA, NEMP2, GATA3, EPHA2, SEMA3B, DNASE1L3, RBM4B, LURAP1, KCNG3, CD300E, FBXL16, ZNF778,
COL18A1, TREM1, LHFPL1, PLA1A, CDC42EP4, CBY1, STUM, TWSG1, MYO1E, BEX4, CYYR1, NEURL2, MAOB, LYSMD3, SLC14A2, CCDC71L, OCIAD2, CD79A, LAX1, ID3, GRB7, MCM3, RGS8, FANCL, DENND10,
CFAP44, KANK3, IFNE, RAB21, SLC66A2, ASTN1, EHD2, WDR86, C10orf71, LAMA4, STON1, DRD1, KLF4, ZNF641, MSX1, PGK2, TRAT1, MAJIN, SERGEF, NUMBL, TMEM168, NDST1, AP5B1, RBM39, TRPV4,
ALG3, C10orf53, PCDHGA7, TBC1D1, SAP30BP, CYP4F12, NSMCE4A, GZMA, PTCRA, THEMIS, AUTS2, SLCO2A1, SNX33, SOX4, SLC1A3, BPIFA3, PPP1R10, SLC46A2, MCFD2, RTCB, SLC12A7, GOLGA2, GPR146, OPN3, SYTL4,
ADAM10, GPR142, NLRP12, EDN1, PCCA, CPNE5, CEMIP, SULF2, TMEM237, ALOXE3, AMELY, GBP5, VSTM4, SURF6, RHOBTB2, RTP2, PIM1, FAT4, LYG1, SYT8, PLAC1, ITGA1, COL9A2, FAM110D, SLC2A13,
ZMYM3, CLEC18B, NT5DC3, NCOR1, KL, LOC152586, PROX1, C1QC, CNTNAP3, PCOLCE, ARGLU1, RAG1, PHYH, TRMT9B, IL10RB, ZPLD1, GARIN1B, SLC6A16, TMEM161B, CDH11, GABRG3, ZDHHC11, CCND1, DMBT1, PPP1R16A,
SMAD2, F3, FGF6, OR56A3, GPAT2, NPY, PLIN2, SESTD1, PCDHGC3, OR5J2, TMEM38A, FOXD1, CDON, MSR1, DNAI3, TMEM154, SMTN, FKRP, GRIK5, CABP2, SUSD5, RAB5C, RASSF1, RCVRN, SLC6A20,
TOM1L1, MAP3K19, CLCN1, RNF183, SCN3B, OR5I1, CXCL17, KIF24, ARHGAP42, RCN1, SMAGP, HIPK2, ZNF346, MDM4, EMC2, TP73, LGR6, TNFSF4, BRPF3, CCL25, SLC26A11, LHFPL2, KIRREL2, PPP6R2, KDM2A,
LPAR5, GDF1, ADAMTS8, TULP3, SLC47A1, SPINK8, CNOT6L, IL34, ID2, SAR1A, FAM217A, SLC4A11, HMGCR, ZC3H12B, VPS13B, SYNPO, ARPC2, LGSN, KRT15, ALDH1A1, IGFBP4, PLA2G3, NEUROG2, SEPTIN5, FERRY3,
LINGO2, ARMC12, CXCL14, SLC6A6, PRRC1, GPR26, PDE7B, ZNF865

Gene list: r4 part of dorsal parvicellular reticular formation
